Organism: Mus musculus (genes given as human orthologs)
Source: Harmonizome dataset MPO Gene-Phenotype Associations
Set type: phenotype
Association: gene-phenotype associations from phenotyping studies of knockout mice
Measurement: association by various assays depending on phenotype

Genes (16):
- FOXI1 (forkhead box I1)
- KCNJ10 (potassium inwardly rectifying channel subfamily J member 10)
- GJB6 (gap junction protein beta 6)
- CLDN11 (claudin 11)
- SLC26A4 (solute carrier family 26 member 4)
- FGFR1 (fibroblast growth factor receptor 1)
- SLC4A11 (solute carrier family 4 member 11)
- GRID1 (glutamate ionotropic receptor delta type subunit 1)
- POU3F4 (POU class 3 homeobox 4)
- KIT (KIT proto-oncogene, receptor tyrosine kinase)
- TYRP1 (tyrosinase related protein 1)
- FBXO11 (F-box protein 11)
- SLC12A6 (solute carrier family 12 member 6)
- ESPN (espin)
- ATP6V0A4 (ATPase H+ transporting V0 subunit a4)
- SCARB2 (scavenger receptor class B member 2)

Gene set: abnormal cochlear endolymph
change in the normal production (volume) or ionic homeostasis of the fluid contained within the cochlea of the inner ear (Mammalian Phenotype Ontology, MP_0006390)
Link: http://www.informatics.jax.org/searches/Phat.cgi?id=MP:0006390
